Dementia
Homo sapiens, Enrichr library DisGeNET

Set type: genes associated with a disease
Resource: https://www.disgenet.org

Genes (435):
CHM, KIAA1217, NAT2, IL1B, FN1, MT-CO3, PSEN2, BIN1, AICDA, MT-TC, KL, ADA, CLN6, PARK7, IL1A, H6PD, HSP90B2P, PTGS2, PIN1, GLS, CHMP2B, CEBPB, DNM2, SERPINA3, MTHFR,
DPP4, PRKAR1B, LOC643387, APOE, SULT1A1, PSG7, TRPM7, PTPRA, ATP7B, ATXN10, LRP1, GNE, CDKN1A, IL6R, ABCB6, ATXN3, AHR, PLXNA4, SLC9A8, TREM2, SLC1A3, ESR2, ATP6V1E1, DNAH8, LMO3,
SF3B1, CTSF, ATXN2, HMGCR, ERVK-20, AGPS, PRNP, PANK2, MSD, CYREN, ATF7IP, JPH3, FANCD2, CCL2, ATXN1, ACE2, TREX1, BRI3, IGFALS, MAOA, SLC26A4, NPC1, PRDM8, GBA1, NKX2-1,
FTO, APOB, TET2, SPG11, MSE, F11, MT-TF, FTL, PON2, SUCLA2, IDE, LY6E, ATP13A2, SRSF5, MEF2C, LITAF, TYROBP, EGF, HTR1A, SIGMAR1, SLCO6A1, WIF1, HFE, CXCR4, NR3C1,
PSG8, CD38, AGER, ATP7A, SET, APRT, TBCA, HTR6, EPM2A, SYP, S100B, SNCA, CERS1, PENK, CLN3, MT-CO2, TNF, UROD, SQSTM1, C19orf12, IL1RN, IDH2, GOLPH3, GAP43, POLG,
PSG1, OPA1, CUBN, WDR45, CP, TOMM40, SLC17A7, MT-ND5, TAOK2, NOS2, PLP1, TNNI3, TGFB1, ERVW-1, ALB, FBXW8, NAA50, TWNK, ECE1, SPG21, NOTCH3, CASP1, PKNOX1, FASTKD2, PSEN1,
GH1, SOSTDC1, THBS1, MT-TS2, COMT, IRF6, LEP, APP, ALDH2, CETP, SMPD1, VCAM1, HEXA, NF1, NHLRC1, SERPINE1, SFTPC, SREBF1, PTK2B, NOTCH4, TRPM2, SYNJ1, NAGLU, TSHZ1, MME,
NTS, ASTN2, BCHE, LRRC37A, RNF216, MT-ATP6, ICAM1, SLC6A4, DRD3, CHAT, S100A1, MECP2, NOVA2, PON1, SLC2A3, MCIDAS, AMN, SNCAIP, NDP, ADI1, APOA1, SPAST, WFS1, AKR1C4, SLC52A1,
TAS2R62P, COL4A1, TRIM63, MT-TQ, CTSB, ADA2, HGS, TIMP1, PLAUR, MMP3, C9orf72, NR1I2, SLC13A5, NR4A2, IL12B, LRP8, NR1H2, UBQLN2, ERVK-18, PIK3CB, CXCL8, PDYN, HHEX, HTR2A, FAS,
FYN, MBTPS2, RELN, AKT1, PPARA, WWC1, INSRR, VCP, STAT1, CNSN, FMN2, MT-TS1, MOK, GSK3B, GAPDH, GFAP, SNCB, CLDN5, BDNF, KLK7, MT-TL1, EEF1A2, NES, ATP6V1A, TOM1L2,
DCTN1, PSG2, ASXL1, LPA, NOS3, TIMM8A, MT-TV, GGT1, MT-CYB, SPP1, SPTLC1, SORL1, BAX, SMUG1, PRDX5, PZP, PPARGC1A, PPP1R2C, PIK3CD, ASAH1, DSCAM, GM2A, IGF1R, PPIG, ROGDI,
PEBP1, KLK10, DNMT1, MIR29A, BACE1, CASP6, CHRFAM7A, CCR5, FMR1, BCYRN1, MT-ND6, DYRK1A, XPR1, WNK1, PPARG, CHRNB2, ADM, SOD1, BACE2, MTRNR2L12, PTHLH, APTX, MT-TW, CHCHD10, VPS13C,
CXCL12, GLS2, LRRK2, MVP, ITIH4, IGF1, ABCA1, FAS-AS1, WDTC1, P2RY11, RBM8A, LAMC2, MIR21, CHRNA7, CDR1, PPP3R1, TBK1, REN, TSC2, PPP2R2B, TP53, TSPO, SHBG, GDNF, STK16,
LRPAP1, INTS11, TTR, IL18, EBP, MRE11, SOD2, CLU, IDH1, ERVK-6, HTT, QPCT, ATP4A, MT-CO1, AARS2, PRKN, GCA, PINK1, APOC1, CSF1R, HTRA1, SLC6A3, CSF2, HARS1, MIR659,
PFN1, EIF4G1, SFPQ, PDC, SLC30A6, YWHAE, STH, GDF15, MPZL2, ERCC8, KIDINS220, ABCD1, RAB3A, ATP12A, SLC17A6, ATPAF2, ATP6V0A2, NDUFS3, ACHE, MT-ND1, CYP2D6, FLVCR2, CD4, ACE, PTCRA,
CHRNA4, PICALM, GSTK1, CST3, HPGDS, ENO2, ATN1, PDXP, SPON1, NGF, SERPINA1, FUS, IH, YWHAQ, BCL2, MMACHC, NPC2, MSC, SEZ6L2, TARDBP, CYP27A1, GPX1, GRN, VPS13A, E2F1,
RPSA, CLSTN2, BRCA2, PAFAH1B1, NTRK2, ALK, IL6, TIMP4, RUNX1T1, CD320, CRP, PIK3CG, SELE, MT-TK, PLA2G7, F2RL1, NINJ2, ITM2B, KCNA3, PLA2G6, TAC1, PDGFB, MAPT, TMEM106B, PIK3CA,
AD16, TBP, SEL1L, UCHL1, VLDLR, SYNM, SERPINI1, MIR195, CXCL10, ESR1
